Organism: Homo sapiens
Source: Enrichr library Rummagene signatures
Set type: gene sets mined from supplementary tables of open-access papers
Resource: https://rummagene.com/

Labelled down (41):
GNAS, PIEZO1, GPR157, TSHZ1, LRCH4, MTSS1, FKBP1A, SGMS2, ATXN1, RBM17, HIPK2, IRS2, SLC26A9, ZSWIM1, ALPK1, SCARF2, PHEX, ESYT1, MYL7, SLC5A3, KDM4B, CCDC8, SH3PXD2A, NFATC1, IRX3,
ECHDC2, MAP3K13, GCA, MEIS2, SEMA5A, NLRC5, TSC22D1, RAI1, USP21, MED6, SPATA2, SPTLC1, HS6ST1, RECQL, ZFPL1, FKBP1C

Gene set: PMC8931935-JCB 202104022 DataS2.xlsx-Venn Down-Unchanged correlation-Common To Our Bioset And Atrophy But Not In Others
Study: PMC8931935
